GO term: carbohydrate derivative metabolic process
Species: Candidozyma auris
Database: Gene Ontology annotations
Description: The chemical reactions and pathways involving carbohydrate derivative.
Identifier: GO:1901135
Synonyms: carbohydrate derivative metabolism
Parent terms: is a metabolic process
Child terms with annotated genes: fructose 6-phosphate metabolic process (4); fructose 2,6-bisphosphate metabolic process (5); aminoglycan metabolic process (8); amino sugar metabolic process (12); glycoprotein metabolic process (44); nucleoside metabolic process (16); nucleotide-sugar metabolic process (2); 2'-deoxyribonucleotide metabolic process (6); glyceraldehyde-3-phosphate metabolic process (2); ribose phosphate metabolic process (62); fructose 1,6-bisphosphate metabolic process (1); glucose 6-phosphate metabolic process (10); alditol phosphate metabolic process (8); carbohydrate derivative catabolic process (25); carbohydrate derivative biosynthetic process (111); liposaccharide metabolic process (21)
Aspect: biological process
Evidence codes: IEA electronic annotation

Genes annotated directly (3):
- B9J08_000808: acts upstream of or within, IEA
- B9J08_002632: acts upstream of or within, IEA
- B9J08_003211: acts upstream of or within, IEA

Further genes annotated to more specific terms (185):
B9J08_000020, B9J08_000114, B9J08_000148, B9J08_000186, B9J08_000373, B9J08_000400, B9J08_000408, B9J08_000681, B9J08_000761, B9J08_000800, B9J08_000816, B9J08_000954, B9J08_000977, B9J08_000978, B9J08_001098, B9J08_001216, B9J08_001301, B9J08_001516, B9J08_001606, B9J08_001669, B9J08_001684, B9J08_001701, B9J08_001759, B9J08_001793, B9J08_001799,
B9J08_001850, B9J08_001875, B9J08_001893, B9J08_001907, B9J08_001908, B9J08_001925, B9J08_001935, B9J08_001975, B9J08_001981, B9J08_001997, B9J08_002020, B9J08_002074, B9J08_002123, B9J08_002126, B9J08_002155, B9J08_002350, B9J08_002411, B9J08_002536, B9J08_002554, B9J08_002600, B9J08_002742, B9J08_002856, B9J08_002994, B9J08_003091, B9J08_003111,
B9J08_003123, B9J08_003228, B9J08_003309, B9J08_003347, B9J08_003371, B9J08_003449, B9J08_003508, B9J08_003632, B9J08_003664, B9J08_003665, B9J08_003684, B9J08_003692, B9J08_003714, B9J08_003728, B9J08_003809, B9J08_003837, B9J08_003838, B9J08_003847, B9J08_003860, B9J08_003885, B9J08_003951, B9J08_003971, B9J08_004004, B9J08_004221, B9J08_004225,
B9J08_004289, B9J08_004309, B9J08_004362, B9J08_004380, B9J08_004447, B9J08_004490, B9J08_004601, B9J08_004650, B9J08_004891, B9J08_004928, B9J08_004965, B9J08_005077, B9J08_005134, B9J08_005304, B9J08_005484, CJI97_000019, CJI97_000027, CJI97_000119, CJI97_000188, CJI97_000275, CJI97_000682, CJI97_000738, CJI97_000801, CJI97_000809, CJI97_000818,
CJI97_000827, CJI97_000834, CJI97_000894, CJI97_000973, CJI97_001193, CJI97_001207, CJI97_001230, CJI97_001356, CJI97_001368, CJI97_001378, CJI97_001390, CJI97_001508, CJI97_001599, CJI97_001704, CJI97_001833, CJI97_001894, CJI97_001925, CJI97_001936, CJI97_002094, CJI97_002109, CJI97_002160, CJI97_002211, CJI97_002332, CJI97_002346, CJI97_002363,
CJI97_002422, CJI97_002433, CJI97_002460, CJI97_002506, CJI97_002521, CJI97_002554, CJI97_002796, CJI97_002816, CJI97_002826, CJI97_002911, CJI97_002912, CJI97_002935, CJI97_003150, CJI97_003210, CJI97_003218, CJI97_003384, CJI97_003441, CJI97_003446, CJI97_003523, CJI97_003582, CJI97_003705, CJI97_003739, CJI97_003740, CJI97_003759, CJI97_003767,
CJI97_003821, CJI97_003857, CJI97_003881, CJI97_003910, CJI97_003911, CJI97_003933, CJI97_003951, CJI97_003978, CJI97_004018, CJI97_004071, CJI97_004139, CJI97_004194, CJI97_004261, CJI97_004291, CJI97_004329, CJI97_004351, CJI97_004371, CJI97_004393, CJI97_004438, CJI97_004443, CJI97_004595, CJI97_004648, CJI97_005012, CJI97_005101, CJI97_005116,
CJI97_005162, CJI97_005218, CJI97_005230, CJI97_005310, CJI97_005321, CJI97_005404, CJI97_005432, CJI97_005609, PDE1, TPK1
